Organism: Aspergillus nidulans FGSC A4
Source: Gene Ontology annotations
Aspect: cellular component
Evidence codes: IEA electronic annotation

Genes annotated directly (1):
- acnA: located in, IEA

GO term: cellular bud neck contractile ring
A contractile ring, i.e. a cytoskeletal structure composed of actin filaments and myosin, that forms beneath the plasma membrane at the mother-bud neck in mitotic cells that divide by budding in preparation for completing cytokinesis. An example of this structure is found in Saccharomyces cerevisiae.
Identifier: GO:0000142
Synonyms: neck ring
Parent terms: is a mitotic actomyosin contractile ring; part of cellular bud neck
